Organism: Mus musculus
Source: Gene Ontology annotations
Aspect: biological process
Evidence codes: IDA direct assay; IEA electronic annotation; ISO sequence orthology

Genes annotated directly (4):
- Acot4 (acyl-CoA thioesterase 4): involved in, IDA PMID:16940157; IEA; ISO
- Got1 (glutamic-oxaloacetic transaminase 1, soluble): involved in, ISO; IEA
- Grhpr (glyoxylate reductase/hydroxypyruvate reductase): involved in, ISO; IEA
- Mthfd2l (methylenetetrahydrofolate dehydrogenase (NADP+ dependent) 2-like): involved in, IEA

Further genes annotated to more specific terms (87):
- Aadat (aminoadipate aminotransferase)
- Aasdhppt (aminoadipate-semialdehyde dehydrogenase-phosphopantetheinyl transferase)
- Abat (4-aminobutyrate aminotransferase)
- Acly (ATP citrate lyase)
- Acmsd (amino carboxymuconate semialdehyde decarboxylase)
- Acot8 (acyl-CoA thioesterase 8)
- Acsf3 (acyl-CoA synthetase family member 3)
- Adss1 (adenylosuccinate synthase 1)
- Adss2 (adenylosuccinate synthase 2)
- Aldh18a1 (aldehyde dehydrogenase 18 family, member A1)
- Aldh1a1 (aldehyde dehydrogenase family 1, subfamily A1)
- Aldh1l1 (aldehyde dehydrogenase 1 family, member L1)
- Aldh1l2 (aldehyde dehydrogenase 1 family, member L2)
- Aldh5a1 (aldhehyde dehydrogenase family 5, subfamily A1)
- Asl (argininosuccinate lyase)
- Aspa (aspartoacylase)
- Ass1 (argininosuccinate synthetase 1)
- Atic (5-aminoimidazole-4-carboxamide ribonucleotide formyltransferase/IMP cyclohydrolase)
- Bloc1s6 (biogenesis of lysosomal organelles complex-1, subunit 6, pallidin)
- Col6a1 (collagen, type VI, alpha 1)
- Cs (citrate synthase)
- Csl (citrate synthase like)
- D2hgdh (D-2-hydroxyglutarate dehydrogenase)
- Ddo (D-aspartate oxidase)
- Dglucy (D-glutamate cyclase)
- Dhfr (dihydrofolate reductase)
- Dld (dihydrolipoamide dehydrogenase)
- Dlst (dihydrolipoamide S-succinyltransferase)
- Fahd1 (fumarylacetoacetate hydrolase domain containing 1)
- Fahd2a (fumarylacetoacetate hydrolase domain containing 2A)
- Fh1 (fumarate hydratase 1)
- Folh1 (folate hydrolase 1)
- Folr1 (folate receptor alpha)
- Fpgs (folylpolyglutamyl synthetase)
- Gad1 (glutamate decarboxylase 1)
- Gad2 (glutamic acid decarboxylase 2)
- Gclc (glutamate-cysteine ligase, catalytic subunit)
- Gclm (glutamate-cysteine ligase, modifier subunit)
- Ggt1 (gamma-glutamyltransferase 1)
- Gls (glutaminase)
- Glud1 (glutamate dehydrogenase 1)
- Glul (glutamate-ammonia ligase)
- Got1l1 (glutamic-oxaloacetic transaminase 1-like 1)
- Got2 (glutamatic-oxaloacetic transaminase 2, mitochondrial)
- Gpt2 (glutamic pyruvate transaminase (alanine aminotransferase) 2)
- Haao (3-hydroxyanthranilate 3,4-dioxygenase)
- Hoga1 (4-hydroxy-2-oxoglutarate aldolase 1)
- Htt (huntingtin)
- Idh1 (isocitrate dehydrogenase 1 (NADP+), soluble)
- Idh2 (isocitrate dehydrogenase 2 (NADP+), mitochondrial)
- Ido1 (indoleamine 2,3-dioxygenase 1)
- Kdg4 (alpha-ketoglutarate dehydrogenase subunit 4)
- Kmo (kynurenine 3-monooxygenase)
- Kynu (kynureninase)
- L2hgdh (L-2-hydroxyglutarate dehydrogenase)
- Mdh1 (malate dehydrogenase 1, NAD (soluble))
- Mdh1b (malate dehydrogenase 1B, NAD (soluble))
- Mdh2 (malate dehydrogenase 2, NAD (mitochondrial))
- Me1 (malic enzyme 1, NADP(+)-dependent, cytosolic)
- Me3 (malic enzyme 3, NADP(+)-dependent, mitochondrial)
- Mthfd1 (methylenetetrahydrofolate dehydrogenase (NADP+ dependent), methenyltetrahydrofolate cyclohydrolase, formyltetrahydrofolate synthase)
- Mthfsl (5, 10-methenyltetrahydrofolate synthetase-like)
- Mtrr (5-methyltetrahydrofolate-homocysteine methyltransferase reductase)
- Nags (N-acetylglutamate synthase)
- Nat8l (N-acetyltransferase 8-like)
- Nit2 (nitrilase family, member 2)
- Oat (ornithine aminotransferase)
- Ogdh (oxoglutarate (alpha-ketoglutarate) dehydrogenase (lipoamide))
- Ogdhl (oxoglutarate dehydrogenase-like)
- Pck1 (phosphoenolpyruvate carboxykinase 1, cytosolic)
- Pck2 (phosphoenolpyruvate carboxykinase 2 (mitochondrial))
- Phyh (phytanoyl-CoA hydroxylase)
- Pycr1 (pyrroline-5-carboxylate reductase 1)
- Pycr2 (pyrroline-5-carboxylate reductase family, member 2)
- Pycr3 (pyrroline-5-carboxylate reductase 3)
- Qprt (quinolinate phosphoribosyltransferase)
- Rimkla (ribosomal modification protein rimK-like family member A)
- Rimklb (ribosomal modification protein rimK-like family member B)
- Sdha (succinate dehydrogenase complex, subunit A, flavoprotein (Fp))
- Sdhb (succinate dehydrogenase complex, subunit B, iron sulfur (Ip))
- Shmt1 (serine hydroxymethyltransferase 1 (soluble))
- Slc38a8 (solute carrier family 38, member 8)
- Srd5a2 (steroid 5 alpha-reductase 2)
- Sucla2 (succinate-Coenzyme A ligase, ADP-forming, beta subunit)
- Suclg1 (succinate-CoA ligase, GDP-forming, alpha subunit)
- Suclg2 (succinate-Coenzyme A ligase, GDP-forming, beta subunit)
- Tat (tyrosine aminotransferase)

GO term: dicarboxylic acid metabolic process
The chemical reactions and pathways involving dicarboxylic acids, any organic acid containing two carboxyl (COOH) groups or anions (COO-).
Identifier: GO:0043648
Synonyms: dicarboxylate metabolic process; dicarboxylate metabolism; dicarboxylic acid metabolism
Parent terms: is a carboxylic acid metabolic process
Child terms with annotated genes: 2-oxoglutarate metabolic process (15); succinate metabolic process (10); fumarate metabolic process (1); oxaloacetate metabolic process (12); malate metabolic process (9); aspartate metabolic process (11); glutamate metabolic process (28); 10-formyltetrahydrofolate metabolic process (4); phthalate metabolic process (1); oxalate metabolic process (1); dicarboxylic acid catabolic process (23); dicarboxylic acid biosynthetic process (11); dihydrofolate metabolic process (2); folic acid metabolic process (8); quinolinate metabolic process (7); tartrate metabolic process (1)
